Organism: Homo sapiens
Source: ChEA3 tissue library, heart
Content: genes co-expressed with the factor in samples of this tissue

Co-expressed genes (300):
STXBP1, UFD1, FKRP, AP5B1, PLD2, C1orf122, TKFC, WIZ, BTN2A2, ZNF365, TNFSF4, POLR3A, HIRIP3, CHMP4C, TRIM61, FTH1P20, RNF40, EEF1A1P29, CTD-2161E19.1, CASP14, VDAC1P2, CELSR2, ZNF227, LRRC4B, LINS1,
PTPRT, UBASH3B, RORB, NME7, MCUR1, HDAC1, GAPDHS, INO80C, DVL2, CTB-63M22.1, ASPN, SSR4, HEMK1, DR1, STX12, MAPK14, GLOD4, LIN37, DNAJC9, DISP2, EPRS1, CEP250, CROCCP3, RAB14, UBXN2B,
KRR1, RNF20, TUBGCP3, ARL2, TBCEL, MRPL30, ZNF587B, DNAJC7, C22orf39, ALG10B, DPY19L3, GABPA, CEP97, C19orf47, SSX2IP, ZNF655, CASC3, CCNT1, RALB, UBQLN1, ZNF609, SCAP, C2orf92, CTDSPL2, SLC7A2,
GLO1, SNRPE, SNF8, CCNL2, PARVA, MCM4, NPIPA1, DOCK1, MIEF1, TUSC3, CHP1, CORO1C, LETMD1, SHMT2, MOB1A, PPP4R2, ZFP90, BIRC2, SLC16A1, ATP2B1, WARS1, FERMT2, CTDSPL, HNRNPM, LRIG2,
ZBTB38, CAMK2B, RPL23, HELZ, PLEKHA5, AP2M1, TRA2B, SMARCC2, MCM3, ARID1B, SERINC1, SEC14L1, SBF2, TANGO2, JUN, OAZ1, DIRAS1, FRYL, SESN2, NF1, SLC3A2, DDIT3, ATF4, CDKN1A, SRXN1,
JDP2, EIF3A, OSGIN1, CCNP, HNRNPD, TICAM1, HECTD4, SIRT7, CEBPG, MED10, TFE3, CEBPB, ADAM9, TMIE, TNFRSF12A, SPSB1, TMEM81, CDC42EP2, MYC, SARS1, PPP1R18, XBP1, MID1IP1, TAF1D, SLC7A5,
NRBF2, TRMT61A, PI4K2A, ELL, CDC42EP1, JOSD1, TRIB3, TWNK, SRSF3, PLK3, ABHD4, PRRC2B, SYVN1, CDR2L, TPRA1, HSPA5, GPR137, PXDC1, NGF, NUMBL, PVR, CARS1, SPATA2, SERTAD1, C8orf76,
PNO1, TBX19, CPEB4, CEP170B, CLCF1, GDF15, BBC3, FOSL1, BYSL, RELA, MT2A, MED26, KMT5A, REXO4, TNFRSF10B, TUBB1, MAFF, SLC29A3, NFKB2, STX5, MSC, COMT, YARS1, KLF10, TMEM150A,
SRM, AKT1S1, KDSR, UBE2Z, SLC1A5, PIP4P1, MTHFD2, TPBG, ADM2, LIME1, MROH6, MAP1B, PPARD, GCLM, ASB1, BCAP31, ARHGEF2, TRAPPC14, SCAMP2, TNIP2, KLF16, S100A11, PISD, LRRC8A, SBNO2,
THEM5, SACK1G, ALG3, MAP1LC3B, HTATIP2, SERINC2, TNFRSF1A, RP11-33O4.2, RBCK1, TMEM184B, PFDN2, R3HDM4, SLC66A1, RNF187, ZNF319, ASPHD2, PLOD3, MKNK2, ANXA1, ARL8A, SFT2D1, LATS2, ARMC12, TXN, USP36,
NADK, TRIM25, PRELID1, UBTD1, RHOG, NAA10, HDAC7, SYT1, TPD52L2, DDX27, NAIF1, OSER1, KPTN, PHF1, DAGLB, TMEM115, MLXIP, APRT, CMKLR2, QSOX1, SLC35C1, RPL13AP20, BAX, RCE1, PPP1R15A,
TNFAIP6, FTL, SLC7A11, SH3BGRL3, MICAL2, MYH9, ZNF598, BRMS1, INTS15, RUSC2, FBLL1, TMEM208, TBC1D2, C3orf62, ERN1, GTPBP2, HSBP1L1, GSK3A, SLC75A1, CCN1, SH3RF1, GFUS, PPP1R14B, RPL39, ACVR1

Transcription factor: MAFG (MAF bZIP transcription factor G)
